Organism: Homo sapiens
Source: Harmonizome dataset HPO Gene-Disease Associations
Set type: phenotype
Association: gene-phenotype associations by mapping disease genes to disease phenotypes
Measurement: association by data aggregation

Genes (39):
ABCC9, AGPAT2, ALMS1, ARID1B, B3GAT3, BSCL2, CANT1, CAV1, CDKN1C, CYP11B1, CYP19A1, EZH2, FLNA, FOS, GLI3, GPC3, GPC4, GPX4, H19, HSD11B1, INSR, KCNJ8, KCNQ1OT1, LHCGR, MC2R,
MKRN3, NFIX, NSD1, PDE4D, PRKAR1A, PTCH1, PTH1R, RMRP, SHANK3, SLC35D1, SMARCA2, TRPS1, TSHR, XYLT1

Gene set: accelerated skeletal maturation
An abnormally increased rate of skeletal maturation. Accelerated skeletal maturation can be diagnosed on the basis of an estimation of the bone age from radiographs of specific bones in the human body. (Human Phenotype Ontology, HP_0005616)
Link: http://compbio.charite.de/hpoweb/showterm?id=HP:0005616
